Gene list: PMC4816531-pntd.0004570.s003.xls-LCD Vs C DOWN-Unnamed 3
Species: Homo sapiens
Database: Enrichr library Rummagene signatures
Study: PMC4816531
Set type: gene sets mined from supplementary tables of open-access papers
Resource: https://rummagene.com/

Labelled down (120):
ADAM19, ADAM28, AHR, ANTXR2, APOO, BASP1, CALCRL, CARD6, CCDC88A, CCL1, CCL2, CCL22, CCL24, CCR7, CD80, CD83, CD86, CERS6, CHI3L1, CREG1, CRLF2, CSF2RA, CTSB, CXCL13, CXCL16,
CYBB, CYP1B1, CYP27A1, DAB2, DAPK1, DAPP1, DENND5A, DSG2, DUSP1, DUSP5, EBI3, EGR2, EHF, EVI5, FABP5, FABP5P3, FBN1, FCER1G, FLT3, FSCN1, GNAQ, GPR183, GRK3, GTSF1, HLA-DQA1,
HLA-DQA2, HLA-DRA, IDO1, IDO2, IFI30, IGF1R, IGFBP7, IGSF6, IL12RB2, IL13RA1, IL15, IL18, IL1R1, ITGB8, JAML, KIF13A, KYNU, L3MBTL4, LAMP3, LRRK1, LYZ, MARCHF3, ME1, MGST1, MMP7,
MMP9, MPZL1, NEDD4L, NPC2, NQO1, NR4A3, NRIP1, PGD, PLA2G7, PMAIP1, PSD3, RAB31, RASGRF2, RASSF2, RGS1, S100A11, SCRN1, SERPINB2, SHTN1, SLC41A2, SLC7A11, SLC9A7, SLCO5A1, SNX9, SPART,
SPRED2, ST3GAL6, SYK, TBC1D8, TFPI, THBS1, TIAM1, TMEM123, TMEM14B, TMEM14C, TMEM14DP, TMEM14EP, TMEM255A, TSPAN33, TVP23A, TXN, TXNRD1, UBE2E2, UTS2, WDFY4
